GO Molecular Function Annotations 2015
Organism: Homo sapiens
Source: Harmonizome

SLC35B4 (udp-xylose transmembrane transporter activity; Catalysis of the transfer of UDP-xylose from one side of the membrane to the other. UDP-xylose is a substance composed of xylose in glycosidic linkage with uridine diphosphate. (Gene Ontology, GO_0005464))
NTF3, NTF4, NTRK1 (neurotrophin p75 receptor binding; Interacting selectively and non-covalently with the neurotrophin p75 receptor. (Gene Ontology, GO_0005166))
SLC25A29 (acyl carnitine transmembrane transporter activity; Enables the directed movement of acyl carnitine across a membrane. Acyl carnitine is the condensation product of a carboxylic acid and carnitine and is the transport form for a fatty acid crossing the mitochondrial membrane. (Gene Ontology, GO_0015227))
FRS2, GRB2, PIK3R1, PLCG1, SHC1 (neurotrophin trka receptor binding; Interacting selectively and non-covalently with the neurotrophin TRKA receptor. (Gene Ontology, GO_0005168))
FIG4, SACM1L (phosphatidylinositol-4-phosphate phosphatase activity; Catalysis of the reaction: phosphatidylinositol-4-phosphate + H2O = phosphatidylinositol + orthophosphate. (Gene Ontology, GO_0043812))
ECI1, ECI2, EHHADH (dodecenoyl-coa delta-isomerase activity; Catalysis of the reaction: 3-cis-dodecenoyl-CoA = 2-trans-dodecenoyl-CoA. (Gene Ontology, GO_0004165))
CCL3, PRKCA, PRKCG (calcium-dependent protein kinase c activity; Catalysis of the reaction: ATP + a protein = ADP + a phosphoprotein. This reaction requires diacylglycerol and calcium. (Gene Ontology, GO_0004698))
DEGS2 (sphingolipid delta-4 desaturase activity; Catalysis of the introduction of a trans double bond between C4 and C5 of the long chain base region of a sphingolipid. Sphingolipids are composed of a long chain base (LCB) amide-linked to a very long chain fatty acid. (Gene Ontology, GO_0042284))
MRM2 (rrna (uridine) methyltransferase activity; Catalysis of the reaction: S-adenosyl-L-methionine + rRNA = S-adenosyl-L-homocysteine + rRNA containing methyluridine. (Gene Ontology, GO_0016436))
ALDH6A1 (malonate-semialdehyde dehydrogenase (acetylating) activity; Catalysis of the reaction: 3-oxopropanoate + CoA + NADP+ = acetyl-CoA + CO2 + NADPH + H+. (Gene Ontology, GO_0018478))
POP4 (ribonuclease p rna binding; Interacting selectively and non-covalently with the RNA subunit of ribonuclease P. (Gene Ontology, GO_0033204))
OCA2 (l-tyrosine transmembrane transporter activity; Catalysis of the transfer of L-tyrosine from one side of a membrane to the other. L-tyrosine is 2-amino-3-(4-hydroxyphenyl)propanoic acid. (Gene Ontology, GO_0005302))
CES1, CES2, ESD (methylumbelliferyl-acetate deacetylase activity; Catalysis of the reaction: 4-methylumbelliferyl acetate + H(2)O = 4-methylumbelliferone + acetate + H(+). (Gene Ontology, GO_0047374))
NAA10, NAA11 (peptide-serine-n-acetyltransferase activity; Catalysis of the reaction: acetyl-CoA + N-terminal L-serine in peptide = CoA + N-acetyl-L-serine-peptide. (Gene Ontology, GO_1990189))
GRM7 (adenylate cyclase inhibitor activity; Decreases the activity of the enzyme that catalyzes the reaction: ATP = 3',5'-cyclic AMP + diphosphate. (Gene Ontology, GO_0010855))
SLC7A2 (low-affinity l-arginine transmembrane transporter activity; Catalysis of the transfer of L-arginine from one side of a membrane to the other. In low-affinity transport the transporter is able to bind the solute only if it is present at very high concentrations. (Gene Ontology, GO_0097626))
SRR (threonine racemase activity; Catalysis of the reaction: L-threonine = D-threonine. (Gene Ontology, GO_0018114))
ALDH9A1 (aminobutyraldehyde dehydrogenase activity; Catalysis of the reaction: 4-aminobutanal + NAD+ + H2O = 4-aminobutanoate + NADH + 2 H+. (Gene Ontology, GO_0019145))
SLC17A5 (sialic acid transmembrane transporter activity; Catalysis of the transfer of sialic acid from one side of the membrane to the other. (Gene Ontology, GO_0015136))
AK3 (nucleoside triphosphate adenylate kinase activity; Catalysis of the reaction: nucleoside triphosphate + AMP = nucleoside diphosphate + ADP. (Gene Ontology, GO_0046899))
ALDH18A1 (glutamate-5-semialdehyde dehydrogenase activity; Catalysis of the reaction: L-glutamate 5-semialdehyde + NADP(+) + phosphate = L-glutamyl 5-phosphate + H(+) + NADPH. (Gene Ontology, GO_0004350))
SLC7A2 (l-arginine transmembrane transporter activity; Catalysis of the stereospecific transfer of L-arginine, 2-amino-5-guanidinopentanoic acid, across a biological membrane. (Gene Ontology, GO_0061459))
IMPA1, IMPA2, BPNT2 (inositol monophosphate 4-phosphatase activity; Catalysis of the reaction: myo-inositol 4-phosphate + H2O = myo-inositol + phosphate. (Gene Ontology, GO_0052833))
FIG4, INPP4A, INPP4B, SACM1L (phosphatidylinositol phosphate 4-phosphatase activity; Catalysis of the removal of the 4-phosphate group of a phosphatidylinositol phosphate. (Gene Ontology, GO_0034596))
CTNS, SLC1A4, SLC3A1, SLC7A9 (l-cystine transmembrane transporter activity; Catalysis of the transfer of L-cystine from one side of a membrane to the other. (Gene Ontology, GO_0015184))
SLC38A3, SLC38A7 (l-asparagine transmembrane transporter activity; Catalysis of the transfer of L-asparagine from one side of a membrane to the other. L-asparagine is the L-enantiomer of alpha-aminosuccinamic acid. (Gene Ontology, GO_0015182))
AQP9, SLC28A3 (pyrimidine nucleobase transmembrane transporter activity; Catalysis of the transfer of pyrimidine nucleobases, one of the two classes of nitrogen-containing ring compounds found in DNA and RNA, from one side of a membrane to the other. (Gene Ontology, GO_0005350))
PDHA1, PDHA2, PDHB (pyruvate dehydrogenase (acetyl-transferring) activity; Catalysis of the reaction: pyruvate + lipoamide = S-acetyldihydrolipoamide + CO2. (Gene Ontology, GO_0004739))
GABBR1, GABBR2, GPR156 (g-protein coupled gaba receptor activity; Combining with the amino acid gamma-aminobutyric acid (GABA, 4-aminobutyrate) and transmitting the signal across the membrane by activating an associated G-protein; promotes the exchange of GDP for GTP on the alpha subunit of a heterotrimeric G-protein complex. (Gene Ontology, GO_0004965))
SLC1A4 (l-threonine transmembrane transporter activity; Catalysis of the transfer of L-threonine from one side of a membrane to the other. L-threonine is (2R*,3S*)-2-amino-3-hydroxybutanoic acid. (Gene Ontology, GO_0015195))
